# PMC3076323-pone.0018064.s016.xls-MYCN Targets Marson GSE6007-Unnamed 1 MYCN

Organism: Homo sapiens
Source: Enrichr library Rummagene transcription factors
Set type: gene sets mined from supplementary tables of open-access papers
Resource: https://rummagene.com/

Genes (589):
AATF ABCE1 ABCF1 ABCF3 ACVR2B ADAT1 ADSL AEN AGPAT5 AGTRAP AHCTF1 AHCY AIMP2 AK2 AKTIP ALDH18A1 ALG13 ALYREF AMPD2 ANKRD49 APEX1 ARPC5L ASNS ASRGL1 ATAD3A
ATAD3B ATAD3C ATP5MC1 ATPAF2 B3GALNT2 BANF1 BCAS2 BCAT2 BCLAF1 BID BMP7 BOLA2 BOLA2B BRAT1 BRIX1 BTBD1 BUB1 BUB1B BUB3 BZW2 C1QBP CAD CBX3 CBX5 CCDC86
CCNC CCNE1 CCNE2 CCNF CCT3 CCT4 CCT6A CCT8 CD24 CDC20 CDC27 CDC6 CDC7 CDCA4 CDCA7 CDCA7L CDH1 CDH3 CDK12 CDK4 CDT1 CEBPZ CENPQ CEP68 CEP95
CFAP298 CHAF1B CHCHD4 CHEK1 CIP2A CIPC CKS2 CLCN3 CLNS1A CNBP COMTD1 COQ4 COX15 CPLX1 CRYZ CSNK2A1 CSNK2A3 CTPS1 DDX18 DDX21 DDX27 DDX39A DDX49 DEK DENR
DHODH DHX15 DIMT1 DIS3 DIXDC1 DNA2 DNAJA3 DNMT1 DNPH1 DONSON DTL DTYMK DUT DYRK3 E2F1 EARS2 EBNA1BP2 ECD ECT2 EEF1B2 EEF1D EEF1E1 EEF1G EEFSEC EFTUD2
EIF2S1 EIF3I EIF3J ELOVL4 ELP2 EMG1 EPCAM ERH ERI3 ESPN EWSR1 EXOSC1 EXOSC10 EXOSC5 FANCI FARSB FASTKD2 FASTKD4 FBL FEN1 FIGNL1 FIP1L1 FKBP3 FKBP4 FKTN
FLCN FMC1 FMC1-LUC7L2 FOSL1 FTSJ3 FUBP1 FUS FUT9 FXN G6PC3 GADD45GIP1 GAR1 GART GATB GDAP1 GFER GID4 GJB3 GLRX3 GMNN GNL3 GNPNAT1 GORASP1 GOT2 GPATCH4
GPR84 GPT2 GRWD1 GSPT1 GSR GSTO1 GSTT2 GSTT2B GTF2F2 GTF3A GTPBP4 GTPBP6 HARS2 HAT1 HAUS1 HAUS8 HDAC2 HDGF HELLS HIKESHI HMGA1 HMGN1 HNRNPA1 HNRNPA1L2 HNRNPA1L3
HNRNPAB HNRNPU HOOK2 HSPA14 HSPA4 HSPA9 HSPD1 HSPE1 HSPH1 IARS1 IFRD2 IGSF9 ILF3 IMMP2L IMMT IMP4 IMPA2 IMPDH2 INCENP IPO5 IRAK1BP1 ISYNA1 ITGB3BP ITSN1 IVNS1ABP
JRK KAT2A KCNK1 KLF9 KPNB1 KRTCAP3 L2HGDH L3HYPDH LACTB2 LDHA LDHB LIG1 LIG3 LRRC40 LSM2 LSM4 MACROD1 MAF1 MAN1A2 MAP2K7 MAP4 MAPK6 MARCKSL1 MBD3 MCM2
MCM3 MCM4 MCM5 MCM6 MCM7 MDN1 ME2 MECR MED21 METTL1 METTL13 METTL21A METTL9 MGME1 MIF MIX23 MLLT10 MND1 MRE11 MRPL12 MRPL15 MRPL18 MRPL3 MRPL30 MRPL49
MRPL52 MRPS15 MRPS28 MRPS5 MRPS9 MSH6 MTHFD1 MTHFD2 MYBBP1A MYCBP MYCL MYCLP1 MYCN MYO5A NAA15 NASP NCAPG2 NCBP2 NCBP2L NDUFAB1 NHP2 NIFK NIPSNAP1 NIT2 NKX2-3
NLE1 NMD3 NME1 NME4 NMNAT1 NMT2 NNT NOA1 NOC4L NOL12 NOL6 NOLC1 NOP10 NOP16 NOP56 NOP58 NOPCHAP1 NPM1 NR1D2 NSUN2 NUBP1 NUCKS1 NUCLEOLIN NUP107 NUP133
NUP188 NUP54 NUP62 NUP85 NUTF2 ODF2 OPTC PAICS PARK7 PARP1 PARP16 PAXIP1 PCNA PDGFC PDK1 PDXP PHB1 PHB2 PHIP PHTF2 PIDD1 PIGB PITRM1 PLK4 PMF1
PMF1-BGLAP POGLUT2 POLA1 POLA2 POLE POLE4 POLI POLR1A POLR1C POLR2F POLR3E POLR3H POMT1 POU3F1 PPA1 PPAN PPAN-P2RY11 PPIF PPP1R14B PRDX1 PRDX2 PRDX4 PREPL PRIM2 PRKCI
PRMT5 PRMT7 PRPF31 PRPS1 PSEN1 PSMD4 PSME3 PSMG2 PSRC1 PTBP1 PTDSS2 PTGES2 PUS1 PWP1 PYCR1 QTRT1 QTRT2 RABGGTB RABL6 RAD23A RAD51AP1 RAN RANBP9 RANGRF RASL11B
RBL1 RBM14 RBM14-RBM4 RCC1 RCC2 REPIN1 RFC1 RFC3 RFC4 RFC5 RIC8A RIDA RIOK2 RIOX2 RNPS1 ROM1 RPA2 RPF2 RPL11 RPL12 RPL13A RPL14 RPL17 RPL18 RPL23
RPL30 RPL31 RPL39L RPRD1A RPS18 RPS24 RPS8 RRM1 RRM2 RRP15 RRP1B RRP9 RSL1D1 RTCB RUVBL2 SART3 SCRN2 SEH1L SERBP1 SET SETD4 SETD6 SETSIP SFXN1 SGO1
SHMT1 SIVA1 SLBP SLC12A8 SLC16A1 SLC19A1 SLC25A13 SLC25A15 SLC25A26 SLC27A2 SLC29A2 SLC35H1 SLC7A5 SLC9A8 SLIRP SMPDL3B SMYD2 SMYD5 SNRPA SNRPD1 SNX5 SOCS4 SOS1 SOX2 SPAG5
SPRED2 SRM SRRM1 SRSF1 SRSF2 SRSF3 SRSF7 SSBP1 SSR4 SSRP1 STAM2 STMN1 STOML2 STX8 SUCLG2 SUGP2 SUV39H2 SUZ12 SVIL SYNJ2 TAF11 TAF1D TAMM41 TBC1D14 TCERG1
TCF3 TCOF1 TDP2 TERT TEX10 TFAP2C TFAP4 TFB1M TFB2M TFCP2L1 TFPT TFRC THAP2 THNSL1 THOC1 TIAL1 TIMM13 TIMM50 TIMM8A TIMM9 TIPIN TMEM106C TMEM87A TMPO TOM1L1
TOMM20 TOMM40 TOMM70 TOP2A TPI1 TPX2 TRAPPC6A TRIM28 TRIM37 TRIP13 TRIT1 TRMT1 TRMT10C TRNT1 TRUB2 TSLIG1 TSR1 TSR2 TST TTC27 TXN2 TXNRD1 TXNRD2 TYRO3 UBA2
UBE2I UBE3A UBE3C UCK2 UGT8 UHRF1 UNG USP1 USP14 USP39 USP42 UTP18 VAC14 VARS1 VRK1 WDHD1 WDR36 WDR6 WDR75 WDR77 WEE1 XRCC4 XRCC5 XRCC6 YBX3
YPEL1 YRDC ZC3H8 ZCCHC3 ZDHHC12 ZFP1 ZMYND19 ZNF106 ZNF428 ZNF566 ZNF7 ZNRD2 ZNRF2 ZWILCH

Study: PMC3076323, GSE6007
